Organism: Homo sapiens
Source: miEAA, NPInter mature

microRNAs (7):
hsa-miR-30c-1-3p, hsa-miR-30c-2-3p, hsa-miR-3154, hsa-miR-363-3p, hsa-miR-744-3p, hsa-miR-769-3p, hsa-miR-877-3p

microRNA set: RNASEK
